dicarboxylic acid transport
Macaca mulatta, Gene Ontology annotations

The directed movement of dicarboxylic acids into, out of or within a cell, or between cells, by means of some agent such as a transporter or pore.

Identifier: GO:0006835
Parent terms: is a carboxylic acid transport
Child terms with annotated genes: glutamate secretion (3); bilirubin transport (2); C4-dicarboxylate transport (22); alpha-ketoglutarate transport (6); folic acid transport (6); oxalate transport (10); L-glutamate import (20); methotrexate transport (1)
Aspect: biological process
Evidence codes: IEA electronic annotation

Genes annotated directly: involved in, IEA (6):
- SLC13A3 (solute carrier family 13 member 3)
- SLC1A1 (solute carrier family 1 member 1)
- SLC1A2 (solute carrier family 1 member 2)
- SLC1A3 (solute carrier family 1 member 3)
- SLC1A6 (solute carrier family 1 member 6)
- SLC25A10 (solute carrier family 25 member 10)

Further genes annotated to more specific terms (50):
SLC26A7, UCP2, SLC25A11, SLC25A18, LRRC8A, LRRC8C, TTYH2, LRRC8B, SLC16A1, TTYH3, SLC3A1, SLC26A2, SLC26A8, SLC25A12, ABCC5, SLC1A7, KCNK1, GJA1, SLC13A5, VPS54, SLC46A1, SLC19A1, FOLR1, SLC25A13, SLC7A11,
SLC22A6, SLC26A6, SLC1A4, SLC25A21, LRRC8D, ABCC2, BEST1, SLC26A4, SLC22A7, ALB, TTYH1, SLC17A7, SLC26A10, LRP2, SLC26A3, FOLR2, SLC26A9, SLC26A1, SLC1A5, SLC25A22, SLC17A6, SLC13A2, SLC26A5, LRRC8E, SLC17A8
